Organism: Homo sapiens
Source: Alliance of Genome Resources disease annotations
Evidence codes: IAGP association of genotype and phenotype

Associated genes (1):
- ATP5MK (ATP synthase membrane subunit k): implicated, IAGP

Disease: mitochondrial complex V (ATP synthase) deficiency nuclear type 6
A mitochondrial complex V (ATP synthase) deficiency characterized by episodic regression of gross motor skills beginning in early childhood that has material basis in homozygous or compound heterozygous mutation in the ATP5MD gene on chromosome 10q24.33.
Identifier: DOID:0111749
Synonyms: MC5DN6; MITOCHONDRIAL COMPLEX 5 (ATP SYNTHASE) DEFICIENCY, NUCLEAR TYPE 6; mitochondrial complex V deficiency, nuclear type 6
Parent terms: is a mitochondrial complex V (ATP synthase) deficiency
